ASCL1 (achaete-scute family bHLH transcription factor 1)
Homo sapiens, ChEA3 tissue library, other lower GI

Content: genes co-expressed with the factor in samples of this tissue

Co-expressed genes (300):
PDE5A, IL1RAPL1, LRRN3, NRXN1, FOXP2, FAT3, SOX11, SEMA3D, NFU1P2, RARB, SLC5A7, PEG3, SLITRK6, PCDH9, ATRNL1, HMGA2, STOX2, KCNT2, ZEB2, TMEFF2, CNTNAP2, RP6-60B16.1, LRRTM3, PKIA, PLAG1,
FAT4, TMEM178B, RP11-292B8.2, RP11-648L3.1, SH3GL3, ST6GALNAC3, OGN, CDK6, RPL17P19, ELAVL4, RBMS3, HNRNPA1P29, PCDH18, KIF15, ADGRL3, NRK, CNTNAP3B, RP13-395E19.4, RBM17P3, ZIK1, LDHAL6DP, CCDC88A, ASPM, TMPO, SGO1P1,
RPS3AP42, PDE1A, FBN2, AC005307.3, PRSS35, ZGRF1, KCNH7, SEPTIN14P12, ADGRB3, DCX, RPS15AP3, CADM2, HS6ST2, GFRA1, MYT1, HS3ST5, RAD21, DSCAM, NDUFB4P2, RBM17P2, GPC6, KLHL4, SORCS3, KIAA0408, CTB-56J15.1,
CTD-2265D6.2, LIFR, CNTN6, ROBO2, TET1, RP11-491H9.3, BRIP1, CHRNA3, KNTC1, MTRNR2L11, NEXMIF, PTPRZ1, VN1R76P, KLHL23, ANKRD50, LRRC17, TAGLN3, GAS2, ANK2, MEIS2, ZNF804A, ADGRL2, RP11-160H12.3, RP11-209D20.2, PDE3B,
DTL, MPDZ, SNRPGP12, CLASP2, MAP2, RP11-169K19.1, RP11-777B9.1, CDH19, HFM1, KNL1, MEOX2, GAB1, MTND4LP9, PHOX2B, RP11-311B14.1, COL21A1, CTNNA3, NXPH2, PGAP1, DNAJA1P4, RTTN, ZNF300P1, KIF5C, CAMK4, GPRASP2,
CEP78, CAND1, NOL4, ZNF354B, AC011155.1, PATE3, TMEM131L, N4BP2, MEST, INPP5F, NPM1, SEMA3C, PYGO1, H2BC3, CCND2, ZNF711, ZNF521, RP11-466H18.1, CTB-164L20.1, MIB1, BRCA2, RPL23AP33, WNK3, RP11-381E24.4, ZNF518B,
PTPRD, TRIM71, PTGER3, RANP2, DLG2, KIF11, ALK, TOP2A, NUP155, SKP2, WDR74, ACVR2B, EML5, RIMS3, COLEC10, TUSC3, FAUP2, IQCJ, HHIP, RALGPS2, TEX15, SAMTOR, HADHAP1, ZNF678, NCAM2,
ZNF644, MYO1B, RIF1, RP11-17G11.1, H2AC21, MAGEE2, NOVA1, NREP, RBL1, PTBP2, GAS2L3, KITLG, RO60, CENPE, IL1RAPL2, MSH6, MATR3, RCBTB2, TRIM59, DRP2, TTK, RP11-753G20.2, GLYATL1P2, TRIM24, HINT2P1,
RP11-556O9.3, ATF7IP, GRIK3, ARHGAP19, ARHGAP28, HECTD2, TMEM225, SP4, LMNB1, DCP2, KCNQ5, POU2F1, DUTP2, ANKRD20A10P, BMPR1A, KCNH8, HDAC1P1, MTND6P32, RP11-479F13.1, AP000857.2, EDIL3, MSH2, FIGNL1, GPC3, AC019070.1,
APC, PGAM1P10, SPRED1, LIX1, PBX3, CKAP5, CGB8, CGB3, RAB3C, PDE1C, AC243790.1, KIF20B, RPL18AP14, ZNF300, CGB5, LSAMP, RP11-351O1.3, PPIP5K2, KIF18A, FUBP1, CPSF6, RP11-119H12.4, RP11-261B23.2, ELAVL2, TAS2R31,
TMPRSS11A, GPR63, SNRPGP1, ZFHX4, ANLN, RP11-673D15.8, KISS1, SCN7A, ZNF334, SERPINE4P, ZMAT4, YY1P1, PPP1R12A, TENM1, ZC3H11D, NLGN1, ZNF229, CENPI, XPO1, SGCD, CDK14, AC009474.1, B3GALT2, FSTL5, INTS6L,
NCAPG, RP11-5N19.3, LRP6, PEG10, NUDT4, RAB9B, PLK4, MAPK10, POLA1, TBL1XR1, SP3, RBM12, ZNF594, SEPTIN7, MCM4, NUDT19P4, AGKP1, ASXL3, PAICSP4, CASD1, RP11-677N16.1, MARCKS, SMAD5, NAP1L3, AC002429.4
